GO term: mechanosensitive monoatomic cation channel activity
Species: Mus musculus
Database: Gene Ontology annotations
Description: Enables the transmembrane transfer of a monoatomic cation by a channel that opens in response to a mechanical stress.
Identifier: GO:0140135
Synonyms: mechanically-gated cation channel activity
Parent terms: is a monoatomic cation channel activity; is a mechanosensitive monoatomic ion channel activity
Child terms with annotated genes: stretch-activated, monoatomic cation-selective, calcium channel activity (1); mechanosensitive potassium channel activity (3)
Aspect: molecular function
Evidence codes: IBA biological aspect of ancestor; IDA direct assay; IEA electronic annotation; IMP mutant phenotype; IPI physical interaction; ISO sequence orthology; ISS sequence or structural similarity

Genes annotated directly (4):
- Piezo1 (piezo-type mechanosensitive ion channel component 1): enables, IMP PMID:32142647; IDA PMID:32142647; IPI with PR:000050539 PMID:32142647; IBA; 1 more
- Piezo2 (piezo-type mechanosensitive ion channel component 2): enables, IDA PMID:31435011; IDA PMID:41349545; IDA PMID:32142647; IBA
- Tmem150c (transmembrane protein 150C): enables, IMP PMID:27321926
- Tmem63b (transmembrane protein 63b): enables, ISS; IEA; ISO

Further genes annotated to more specific terms (4):
- Trpv4 (transient receptor potential cation channel, subfamily V, member 4)
- Kcnk2 (potassium channel, subfamily K, member 2)
- Kcnk10 (potassium channel, subfamily K, member 10)
- Kcnk4 (potassium channel, subfamily K, member 4)
